Organism: Mus musculus
Source: Gene Ontology annotations
Aspect: biological process
Evidence codes: IMP mutant phenotype

Genes annotated directly (2):
- Lyn (Lyn proto-oncogene, Src family tyrosine kinase): involved in, IMP PMID:9064343
- Pten (phosphatase and tensin homolog): acts upstream of or within, IMP (regulates B cell apoptotic process) PMID:9990064

Further genes annotated to more specific terms (29):
Ada, Aurkb, Bax, Bcl10, Bcl2a1a, Cd24a, Cd44, Cd74, Fnip1, Foxp1, Hsh2d, Il10, Il2, Irs2, Mif, Mir106a, Mir106b, Mir18b, Mir19b-1, Mir19b-2, Mir20b, Mir363, Mir92-1, Mir92-2, Mir93,
Myc, Noc2l, Ormdl3, Slc39a10

GO term: regulation of B cell apoptotic process
Any process that modulates the frequency, rate, or extent of B cell apoptotic process.
Identifier: GO:0002902
Parent terms: is a regulation of lymphocyte apoptotic process
Regulates: regulates B cell apoptotic process
Child terms with annotated genes: negative regulation of B cell apoptotic process (24); positive regulation of B cell apoptotic process (5); regulation of mature B cell apoptotic process (5)
